Organism: Rattus norvegicus
Source: Reactome, Enrichment Map gene sets
Note: members projected from human orthologs

Genes (6):
- Hras (HRas proto-oncogene, GTPase)
- Kras (KRAS proto-oncogene, GTPase)
- Mapk1 (mitogen activated protein kinase 1)
- Nras (NRAS proto-oncogene, GTPase)
- Pdpk1 (3-phosphoinositide dependent protein kinase-1)
- Prkcz (protein kinase C, zeta)

Pathway: Estrogen-stimulated signaling through PRKCZ
Identifier: 10187049
